Organism: Gallus gallus
Source: Gene Ontology annotations
Aspect: biological process
Evidence codes: IBA biological aspect of ancestor; IEA electronic annotation

Genes annotated directly (1):
- ABHD4 (abhydrolase domain containing 4): involved in, IBA; IEA

Genes annotated directly: involved in, IEA (4):
- DAGLB (diacylglycerol lipase beta)
- PNPLA3 (patatin like phospholipase domain containing 3)
- APOA5 (apolipoprotein A5)
- APOA4 (apolipoprotein A4)

GO term: positive regulation of triglyceride catabolic process
Any process that increases the frequency, rate, or extent of the chemical reactions and pathways resulting in the breakdown of triglyceride.
Identifier: GO:0010898
Synonyms: positive regulation of triacylglycerol catabolic process
Parent terms: is a regulation of triglyceride catabolic process; is a positive regulation of lipid catabolic process; is a positive regulation of triglyceride metabolic process
Regulates: positively regulates triglyceride catabolic process
